Organism: Homo sapiens
Source: Enrichr library BioPlex 2017
Set type: proteins that physically interact with the named protein or belong to its complex
Resource: http://bioplex.hms.harvard.edu/

Genes (19):
- SKAP1 (src kinase associated phosphoprotein 1)
- MAS1 (MAS1 proto-oncogene, G protein-coupled receptor)
- VSIG4 (V-set and immunoglobulin domain containing 4)
- MANSC1 (MANSC domain containing 1)
- ZNF785 (zinc finger protein 785)
- EFNB3 (ephrin B3)
- IL17RA (interleukin 17 receptor A)
- ZNRD2 (zinc ribbon domain containing 2)
- PTGER3 (prostaglandin E receptor 3)
- PCDHGB1 (protocadherin gamma subfamily B, 1)
- TSPYL6 (TSPY like 6)
- CDH5 (cadherin 5)
- P4HA2 (prolyl 4-hydroxylase subunit alpha 2)
- EFNB2 (ephrin B2)
- RHOA (ras homolog family member A)
- DEF8 (differentially expressed in FDCP 8 homolog)
- APBA3 (amyloid beta precursor protein binding family A member 3)
- TGFBR2 (transforming growth factor beta receptor 2)
- HAVCR2 (hepatitis A virus cellular receptor 2)

Gene list: PKN3
